NUPR1
Homo sapiens, miEAA, miRTarBase mature

microRNAs (3):
hsa-miR-124-3p, hsa-miR-615-3p, hsa-miR-335-5p
